Organism: Homo sapiens
Source: Enrichr library CellMarker 2024
Set type: marker genes of a cell type
Resource: http://bio-bigdata.hrbmu.edu.cn/CellMarker/

Genes (172):
ADARB2, ALDH1L1, APOE, AQP4, ARF3, ARMH4, ASCL1, ATP6V1A, BCL11B, BEX3, CACNA2D1, CACNA2D2, CALB1, CALB2, CBLN1, CCK, CD24, CD68, CDK1, CDO1, CHAT, CNTN4, COBL, CRH, CX3CR1,
DACH2, DCN, DCX, DLX1, DLX2, DLX5, DLX6, DPYSL5, EGFR, ELAPOR1, ENO2, EOMES, EPHA7, FABP7, FLT1, FOS, FOXG1, GABBR1, GABRA1, GAD1, GAD2, GFAP, GLRA2, GRIA1, GRIA3,
GRIK1, GRIN1, GRIN2B, GXYLT2, HPGD, HTR2C, ID2, INA, ISOC1, JAG1, KCNK1, KCNS3, KNSTRN, LAMP5, LCP2, LGR5, LHX6, LNX1, LRRTM3, MAP1B, MAP2, MAPT, MARK4, MB, MBL2,
MEPE, MOG, MRC1, MSI1, MYT1L, NCAM1, NCDN, NCKAP5, NEFL, NELL1, NES, NETO2, NEUROD2, NEUROD6, NFASC, NMBR, NOG, NOS1, NPY, NR2F1, NRCAM, NRG1, NRGN, NSF, NXPH1,
OLIG1, OLIG2, OPRM1, PAX6, PDGFRA, PHOX2A, PNMA2, PNOC, POU3F2, PREPL, PRKAA2, PROX1, PTBP2, PTPRZ1, RBFOX1, RBFOX3, RELN, RRM2, SATB2, SCGN, SCN1A, SCN3A, SEMA3C, SHANK3, SHISA9,
SLC10A4, SLC12A5, SLC17A6, SLC17A7, SLC1A2, SLC1A3, SLC32A1, SLITRK1, SNAP25, SNRPN, SOX1, SOX10, SOX11, SOX2, SOX4, SOX6, SOX9, SST, SSTR1, STK32A, STMN2, STMN3, SULF1, SYNE1, SYP,
SYT1, SYT11, TAC1, TAC3, TBR1, TH, THY1, TMEM130, TOP2A, TRHDE, TUBB3, TYR, TYROBP, UBE3A, UCHL1, VCAN, VDAC3, VIM, VIP, YWHAG, YWHAH, ZIC1

Gene set: Neuron Brain Human
